Organism: Homo sapiens
Source: Human Phenotype Ontology gene annotations

Genes with this phenotype in their diseases (31):
- ARSB (arylsulfatase B): mucopolysaccharidosis type 6 (OMIM:253200)
- BNIP1 (BCL2 interacting protein 1): spondyloepiphyseal dysplasia, Holling type (OMIM:621345, 2/2)
- CCBE1 (collagen and calcium binding EGF domains 1): Hennekam lymphangiectasia-lymphedema syndrome 1 (OMIM:235510)
- COL2A1 (collagen type II alpha 1 chain): Spondylometaphyseal dysplasia, 'corner fracture' type (ORPHA:93315, very rare); achondrogenesis type II (OMIM:200610)
- COL9A1 (collagen type IX alpha 1 chain): Stickler syndrome, type 4 (OMIM:614134, 1/3)
- CREBBP (CREB binding lysine acetyltransferase): Rubinstein-Taybi syndrome due to CREBBP mutations (OMIM:180849)
- CTSK (cathepsin K): Pycnodysostosis (ORPHA:763, occasional)
- DLK1 (delta like non-canonical Notch ligand 1): Kagami-Ogata syndrome due to paternal uniparental disomy of chromosome 14 (ORPHA:96334, frequent)
- DYM (dymeclin): Dyggve-Melchior-Clausen disease (OMIM:223800, 1/2)
- EED (embryonic ectoderm development): Cohen-Gibson syndrome (OMIM:617561)
- EP300 (EP300 lysine acetyltransferase): Rubinstein-Taybi syndrome due to CREBBP mutations (OMIM:180849)
- ERCC6 (ERCC excision repair 6, chromatin remodeling factor): Cockayne syndrome type 2 (OMIM:133540)
- ERCC8 (ERCC excision repair 8, CSA ubiquitin ligase complex subunit): Cockayne syndrome type 1 (OMIM:216400)
- EVC (EvC ciliary complex subunit 1): Ellis-van Creveld syndrome (OMIM:225500)
- EVC2 (EvC ciliary complex subunit 2): Ellis-van Creveld syndrome (OMIM:225500)
- EZH2 (enhancer of zeste 2 polycomb repressive complex 2 subunit): Weaver syndrome (OMIM:277590)
- FN1 (fibronectin 1): Spondylometaphyseal dysplasia, 'corner fracture' type (ORPHA:93315, very rare)
- HDAC6 (histone deacetylase 6): X-linked dominant chondrodysplasia, Chassaing-Lacombe type (ORPHA:163966, very frequent); X-linked dominant chondrodysplasia, Chassaing-Lacombe type (OMIM:300863)
- IHH (Indian hedgehog signaling molecule): acrocapitofemoral dysplasia (OMIM:607778)
- LAMA5 (laminin subunit alpha 5): bent bone dysplasia syndrome 2 (OMIM:620076, 1/3)
- MEG3 (maternally expressed 3): Kagami-Ogata syndrome due to paternal uniparental disomy of chromosome 14 (ORPHA:96334, frequent)
- NKX3-2 (NK3 homeobox 2): spondylo-megaepiphyseal-metaphyseal dysplasia (OMIM:613330, 3/3)
- PCNT (pericentrin): Microcephalic osteodysplastic primordial dwarfism type II (ORPHA:2637, very frequent); microcephalic osteodysplastic primordial dwarfism type II (OMIM:210720)
- RIPK4 (receptor interacting serine/threonine kinase 4): Bartsocas-Papas syndrome 1 (OMIM:263650, 2/3)
- RTL1 (retrotransposon Gag like 1): Kagami-Ogata syndrome due to paternal uniparental disomy of chromosome 14 (ORPHA:96334, frequent)
- RUNX2 (RUNX family transcription factor 2): cleidocranial dysplasia 1 (OMIM:119600)
- SMAD4 (SMAD family member 4): Myhre syndrome (OMIM:139210, 8/8)
- SOX9 (SRY-box transcription factor 9): campomelic dysplasia (OMIM:114290)
- TBX15 (T-box transcription factor 15): pelviscapular dysplasia (OMIM:260660, 2/2)
- TRAPPC2 (trafficking protein particle complex subunit 2): spondyloepiphyseal dysplasia tarda, X-linked (OMIM:313400)
- WNT7A (Wnt family member 7A): Fuhrmann syndrome (OMIM:228930, frequent)

Phenotype: Hypoplastic iliac wing
Underdevelopment of the ilium ala.
Identifier: HP:0002866
Synonyms: Hypoplastic iliac alae; Hypoplastic iliac wings; Small iliac wings
Parent terms: is a Hypoplastic ilia; is a Abnormal iliac wing morphology
